Xenorhabdus budapestensis: curated Gene Ontology annotations
Source: UniProt-GOA
Evidence codes: IDA direct assay

extracellular region (cellular component, GO:0005576)
- B3A0L3 (Antimicrobial peptide EP-20): located in, IDA PMID:22497806
- B3A0L2 (Antimicrobial peptide GP-19): located in, IDA PMID:22497806

defense response to Gram-negative bacterium (biological process, GO:0050829)
- B3A0L3: involved in, IDA PMID:22497806
- B3A0L2: involved in, IDA PMID:22497806

defense response to Gram-positive bacterium (biological process, GO:0050830)
- B3A0L3: involved in, IDA PMID:22497806
- B3A0L2: involved in, IDA PMID:22497806

defense response to fungus (biological process, GO:0050832)
- B3A0L3: involved in, IDA PMID:22497806
- B3A0L2: involved in, IDA PMID:22497806
